Set: Recruited AM Day 3 #1 3 Mould Et Al. 2019
Species: Homo sapiens
Database: Enrichr library MAGNET 2023
Set type: genes differentially expressed in disease samples or models against controls
Resource: https://magnet-winterlab.herokuapp.com/

Genes (22):
LRRTM3, FMNL2, PID1, HYCC2, CD14, FYB1, SAA3P, LCN2, SASH1, NOS2, AOAH, ARID5B, AIF1, HP, PRDX6, F13A1, CCL5, PLA2G7, COG7, ARG1, GBP2, ACOD1
